# PMC9157503-Table3.XLSX-Down-regulated Gene sets-Gene

Organism: Homo sapiens
Source: Enrichr library Rummagene signatures
Set type: gene sets mined from supplementary tables of open-access papers
Resource: https://rummagene.com/

Labelled down (1502):
MMP19 MRPS28 SKI GPRC5A AACS CIAPIN1 RNGTT TGFBR2 RNF185 RPS8 GRN NARS1 RAB13 KAT14 NDUFS4 VSIG4 GPR27 BAG1 PGPEP1 NOP53 RPS6KA2 PNO1 PPT1 SF3B3 APEH
CXXC5 RNPS1 ST3GAL3 PGM3 NDUFA12 PLAT NSMCE3 CUTA VPS39 HBS1L LDB1 RELL1 AGPAT3 EIF3M SCAND1 AGA REXO4 SLC43A2 MRPL2 METAP1 DDX19A BATF NPL RPS25 TTC38
EFEMP1 UBE2L5 GLS SLC39A7 CYB5R1 BCL2L12 PSMB4 MRPS16 SUOX TXNDC9 RASGEF1B NIT2 IFT43 RPS28 CTBP1 RTF2 CLEC3B RAB1C EGLN2 SET CCN1 CAPG MRPL54 NDUFV2 CUEDC1
GUSB DTX3 ABCA3 EIF2A ZNF358 NFYB FOLR2 NT5M FAM110D PHB1 ETV6 GALNT16 WBP1L E4F1 RPL7 CTSV MOSPD3 TIMM29 ZC3H11A PLPP2 SCN1B ATP5F1B FHL3 MIMS2 PPIE
PPARD MRPL57 FABP3 LUC7L3 FAM3C TMEM222 TMUB1 SDHA NPRL2 TMEM184B P4HB PYCR2 SDHAF2 METAP1D FXYD1 DDX39B HOMER3 POP4 PPP1CB SYK CD53 ZNF639 MRPL36 RPL29 YKT6
ZFYVE27 SEMA3C RHOT2 SUPT16H COPS5 ACTR5 PHF23 RPL12 ADAMTSL4 SNRPB TSLIG1 HGSNAT NDUFA2 TPI1 MRPL15 TNPO3 CLIC4 MRPL52 LRRC47 BRD8 SNRPD3 SAE1 CREB3L1 RUFY1 TUFM
EMC7 AKIP1 TTC7A CFAP36 TIMP1 STRIP1 PSMC6 MRPL18 SLC35E1 RPL5 OSBP SPATS2 MRPS2 SNRPD2 SRSF6 PIN1 USP39 MPST H3-5 CYBA ARL4D RHOB CDKN1B NUDT8 SF3B4
CHCHD10 MON1A JAM2 GPIHBP1 ADI1 RBM18 GUK1 ZNF212 MPG AHSA1 SSR4 CDCA4 SNRPF AKAP17BP STARD7 TMEM98 NOSIP SEC11A CISD3 FSCN1 PLEKHB2 MALSU1 ESD SNF8 HFE
GNB1L CMC1 ATP5MC2 RPL7A HYAL2 LIMS1 MIMS1 PTGES3 HMGCL B3GALNT2 SERPINF1 RPSA CD302 CAPZA1 PAXX MRPL45 PRPF19 ACTG1 SLIRP TCP1 FKBP1C RPS26P11 TBCC CYC1 EHD4
SEMA6B OAF TMEM126A CTNNBL1 MRPL46 SIVA1 GTF2H1 BOLA3 GPR146 PAM16 CPSF4 HIKESHI SOD2 PHKG1 SERPINB1 SLX9 PFKL RPL7L1 LGALS1 PI4K2A RPL13 ECH1 CAPNS1 ARPP19 ALKBH3
MXD4 IBA57 RPS27A HSPH1 PGLS UBE2J1 PPP4C ATP5MF TBL1Y RNF130 SERPINH1 PATL1 GALNT10 PCBP4 AIMP2 MFSD8 MMP2 GATAD2A IBSP ZNF667 SSRP1 TTL NENF NDUFB4 YWHAB
SERF1B RNF103-CHMP3 TENT2 THAP7 IDH3A GGCX CDC42BPB TOMM22 PDLIM1 MACROD1 UROD PLA2G12A SGSM3 NKIRAS1 DNPH1 MYDGF EEF1B2 VAMP3 GBGT1 B4GALT4 PLAU ENDOD1 MRPS12 TKT POGLUT1
MRFAP1 PLEKHF2 COX6B1 TAF7 SERTAD3 GLRX5 NHP2 VPS25 NIPSNAP2 ZNF205 COX5B MSX1 AK3 NUDC FGF7 SCARB2 RPL14 RRAGA EXOSC3 ELMOD3 PPP1R14A ABHD14B PLEKHJ1 CPM EIPR1
UQCRFS1 ZMPSTE24 SCN2A TMEM88 PLAC9 DDOST RNASEH2B CD247 NDUFA13 RASSF5 S100A4 GHITM YIPF2 SH3BP2 RPLP2 ZNF574 SNX2 RASSF1 HERPUD1 GPC1 TMEM141 ACADS PPP4R2 VARS1 ZDHHC3
USP16 PPP2R2A ZFP36 SUMO1 FCGR2B DYNLRB1 FOXO4 CNPY2 RAB14 TLE5 FUCA2 CLEC4G LMAN2 OLFML2B MRPS15 RPS15 ELOF1 CTDP1 NT5C ENO3 COXFA4 RYK SETSIP DNASE2 UBE2L6
CTSL RANGAP1 ANO10 SDC1 SCNM1 LYVE1 ACADVL SCARA5 ACTR10 SPARC SKP1 CAB39 GALNT2 TM9SF3 EIF3K TSPAN5 RAP1A CDH13 NEK6 KEAP1 MIEN1 SEC62 NATD1 GDE1 MXRA8
ATP5F1A TOMM34 RARRES1 PSMA5 PFDN6 MLF1 GYG1 AP3D1 LSM12 RAB6D FAM162A GFM1 CHCHD2P9 HADHB AKAP17A PSAP RAD52 METTL26 VSIR RPS3A CCDC9 VPS28 CHMP1A GRB2 LITAF
CYB5B PEF1 DGCR2 TRIM11 UBE2G2 CDC123 PLEKHF1 TMEM248 BTK LSM7 MTHFD1 CLNS1A UBE2L3 HSF4 NDUFA5 CCDC43 RBFA IRF2BP1 MRPL32 CARNMT1 PSMA4 CYP27A1 ISY1 USHBP1 FKBP11
SDE2 SLC35H1 OSR1 BTG2 ARPC4 MRPL28 DDRGK1 FH PCGF2 ISY1-RAB43 ZNF385A RAB32 COX4I1 ALDH2 INSIG1 GLRX NTPCR DENND5A DNAJC3 BAD AZIN1 SEC13 MRPL58 SLC35E3 COG7
H3-3A TMEM86A HINT2 NDUFB6 RNASEH2C PHETA2 TADA2B SAP18 ABCF2-H2BK1 NDUFB9 SLC43A1 E2F4 POLR1E PRDX6 RNFT1 HDGF CFP RPL4 CCDC69 LY86 SAT2 ZNF598 NMNAT1 MAGEH1 MED29
MRPL40 C1QB ACO2 SLC25A15 SHARPIN ATP5F1D ARL6IP1 TBXAS1 IFNAR2 ABHD14A FAM43B UQCRFS1P1 PPP1R11 WARS1 ATP6AP2 HMGN5 PSMC5 AP2S1 MEX3C RAC2 UTP14C TSPAN11 MAN2B1 MRPL37 MYCBP
RTL8B COMTD1 CREG1 BID MAP1LC3B2 METTL9 MED21 LTBR MRPL27 PTOV1 PSMB10 ALDH3B1 ALDH4A1 HNRNPAB FBXL5 IDH3B GPSM1 ERMARD ARMC10 LTB KXD1 UGDH MAPRE1 SLC2A3 APOA1
TMEM18 INO80B CCDC93 GBA1 RPS4X IFITM3 CCDC12 GADD45GIP1 TYROBP COL6A1 FBXL6 TXNDC5 CNDP2 CDC34 BLOC1S2 NANS RPL23A FCF1 TLCD3A ZNHIT3 CCDC97 TNFRSF1B CERCAM PRKX PEX26
VBP1 ANKH FRA10AC1 PXDN MAPKAPK2 PHLDA1 SQOR SMIM14 ICAM1 IL10RB FOLR3 LGALS3BP MEAK7 NSA2 THOP1 CRELD2 SDF4 C1D CCNG1 PAPSS1 SIRAL1 TRAPPC1 RCC2 ID1 ING1
LGMN TMEM250 SUGT1 LMO4 NAA30 RRAS SESTD1 UQCRB ETFA CSNK2A1 ARPC2 ANKRD16 CIAO2B BLVRB DDA1 EIF5B C1QTNF5 ACTR2 LDLRAP1 FAM219B TIMP2 UBR7 DUSP23 RAB3A EEFSEC
NOL11 ACBD6 FARSA CACFD1 GNG5B TMEM59L DERPC HMOX1 LMAN1 RAN FADS2 DRG2 FARS2 PPP2R3C COQ7 NFKBIL1 SF3B6 EMC4 ABCF1 PPIL2 LMNB2 LAMTOR4 TOLLIP EIF3J VCP
CLMP POLR3D CHCHD6 NDUFAB1 NOB1 ANKRD46 POLR2D DACT2 RPIA PSMG3 HSPBP1 MCM5 TMEM120A CTCF UCK1 TUBA1B PPP1R14B EIF4EBP1 EXTL3 RPL31 AURKAIP1 FBXW5 PSMB7 TSPYL2 SEL1L
NONO MAEA TMED10 RPS20 CYB5A DUS3L EIF3D COX6A1 ELOA ADH5 TM4SF1 CHP2 STN1 WIPI2 ISCU CORO1A SERF1A NGRN RPS26 PPP1R7 HSPD1 NUDT22 PTGIS COA8 ZSCAN21
KLHDC8B CTSB RTL8A UTP14A REEP5 IL1R1 GPX1 XRCC5 LAMC1 RPS12 POLDIP2 ENO1 DDX47 TALDO1 FIBP UBE3B WSB1 SRGN SUN2 SMYD2 LYPLA2 USP19 ZMAT5 VAMP8 CSNK2A3
PSMC4 UXS1 TPT1 TMEM11 TMEM175 NDUFB7 NTHL1 TMED7-TICAM2 RANBP3 CD34 ARMCX3 DEGS1 RCC1L TMBIM6 CTDSP1 MYO1C EMP1 NME7 RAB6C TRNT1 CCDC107 DNPEP VEGFB TXNRD2 HSPE1
DPH3P1 MRPS17 RPL19 SOX18 CAPN10 PITRM1 ZC3H18 GET4 THY1 DNAJC18 CHMP6 NOL7 HSPA9 BSG ARL4C NSUN2 FSTL3 PRPF31 PLGRKT BOLA1 AKR1A1 CCDC47 RPA3 METRNL TIMM17A
NGLY1 FAAP20 SNRPB2 NUCB2 UXT SLC9A8 MRFAP1L1 POLR1D COG1 FARSB RPL27 PMF1 MRPS26 RPSA2 NARF FAM53B NME4 A2M SEC11C KDELR3 CFL1 NSMF WHR1 ISG15 MRPL44
SEH1L ALDH1A3 TMOD1 EPS8L2 ADA ABCG2 PRKAR1B FBL IFITM2 DAZAP2 EIF2S3 TMED2 YTHDF2 IFRD2 H2AZ1 LGALSL RBPMS PARP16 MTX2 CHMP7 TNIP2 TCAP GNPDA1 RRP1B SPINT2
ABCF2 RTL8C CFAP298 RPS19 EBAG9 DCTN3 DBN1 SNRNP27 PARVG PRKAB1 SLC3A2 DPM3 MAP2K2 TTC4 DHRS7 CDKN1C CHTF8 NAA20 FAM32A MAP1LC3A GIT1 TNFSF12-TNFSF13 EIF4G1 CD209 PLPP3
KAT8 BCAS2 TADA2A FDXR PSME3IP1 HSP90AA4P ZNF746 PLXDC1 PDLIM7 PTAFR MYL1 EHD1 KARS1 RPL37 GLYR1 USP48 YWHAG USF1 EXOSC4 ZNHIT1 MBD2 MRPL14 LZTR1 NOL3 MIF
ATG9A NPDC1 UFC1 CFD XRCC6 HDAC11 LRRC8A CYBB TRAF7 FAM114A1 FBXW2 ATP6V1H RPS16 FASTK RPL27A TPBGL TSPAN3 MAP2K4 ST6GALNAC2 AEN BNIP3 TUBB4B TSR3 HSPA1A PRKY
PITHD1 RFC4 FZD4 PPME1 ARPC5L RXRB PINX1 CSNK1A1 KLF4 ZFP91 TRIM16 DYNLL1 PAK1IP1 KDELR1 PINK1 PLP2 NCF2 PPP1CA SPC24 RCN1 FAM20C DDB1 CEBPA MRPS9 SAR1A
MECP2 VAPB FGD2 CAMLG PPM1A PUS1 EFNB1 LTA4H ATG3 TXN INPP5K LAP3 COPA TADA3 RHOBTB2 FABP5P3 GNG5 MPC2 POLR2F FCGR2A EBP CALML4 ARSB UBTD1 RPS23
MESD FBXO22 SOCS3 GTF2B P4HA2 TSN NMT1 RPS19BP1 SEC14L1 BOK SRSF5 DEAF1 LIG3 RAB20 CTSD LIX1L QDPR AKAP1 MRPL41 RPL37AP8 STX12 CSNK2B KRTCAP2 PSMB1 COX16
AGGF1 MLEC NFKBIB GADD45G DTYMK BAG2 FAM3A MPI CLK4 SUGP2 TPRA1 TSLIG3C DHRS1 GLMP COL14A1 SCCPDH PTGDS CASP3 EZH1 HMGB1 PSTPIP1 FNTA DDTL RPL9 N4BP3
OAZ1 UBFD1 OTUB1 TRMT2A COPS4 NDUFA6 EIF3F LYRM2 RPL37A DESI2 NELFB CCT7 MRPL12 PDAP1 RPS2 DEF6 NFKBIA STRN4 IQGAP1 IFI35 HSP90B2P WIPI1 BICD2 TXNDC17 HIF1AN
JPT1 PSMB3 CLSTN1 NCF4 RPS24 EEIG2 DCTD SHISA5 ARSA MARVELD1 LIN37 PDLIM4 PTGR1 ELAC1 ADIPOR2 RNF166 FBXO25 ANP32CP GAPDH RNASE6 FZD2 ARHGAP30 PHACTR3 CTSH IL17RA
CCDC71 TRIM47 UBAP2L CSF1R NAA60 SNX11 SSB BLVRA C1QTNF6 REX1BD SFRP2 MTAP HNMT TMED7 COQ8A PRR12 PGS1 RBPJ CLUH MRPS10 SERPING1 GOSR2 FMOD MKRN2 ZFAND3
CIRBP LCAT DEDD2 MACO1 CHMP5 NDUFA7 ANXA11 ACAP1 ATP6V0C CENPV CDS2 SRP54 RSL1D1 ELOVL1 CLU NIFK RPN1 MLF2 ZNF511 RBFOX2 ANXA6 PLEKHG3 HINT1 VAMP7 CLIC1
RIT1 PER1 GLRX3 RHEB HSP90AA1 CLPTM1L POMT1 SEC22B RTCA RAB6A PEPD IMP4 DBNDD2 CHPT1 AATF RAB7A PFN1 ZC3H11B NSFL1C NOL10 GABARAP EPHX2 GOT1 YWHAZ CD83
PPIA PGP NDUFA8 BLOC1S1 FDPS VPS72 OTULINL RAB21 SMOC2 TPT1P8 ALKBH5 SERPINE1 EIF3I TM2D2 UQCC2 GFER OCIAD1 AIP RSL24D1 INF2 BCKDHA PPIL3 S100A11 P4HA3 MTCH2
ATAD1 SURF6 KLF2 DAG1 SLC25A29 UPF1 SUCLG1 CSNK2A2 SFXN1 FKBP2 SMUG1 LENG1 FABP5 YTHDF1 RARG MIB2 CARS2 VARS2 ELAVL1 MCM4 DPH3 HMCES FKBP1A ANTKMT DYNLT2B
DESI1 CYP20A1 LSM10 TUBG2 RPS9 CLTB WWTR1 CALR SH3GLB1 ISCA1 CDC42 CCT2 PCBD2 AXIN1 RNASET2 AGTRAP CNRIP1 DOK3 H1-10 SERINC2 RPS11 ELF4 TMEM59 FLII FAF2
RPL36A FCGR2C FXN TTLL12 SUCLA2 MOB2 LHPP ATP6V0E2 JOSD2 EMP3 CNPY3 COPE PYGL UBAC2 CAV1 TLE3 CDK2AP2 MRPL20 FTO STARD3NL TMX2 YJU2B NIPSNAP1 NR1H2 OXSR1
MTFR1L CMTR1 USF2 PIDD1 CAMK2N1 POMP BMPR1A RHOC HTATIP2 IL34 LETM1 MAX BSDC1 RAB7B BAG3 TRIM16L MED10 PDGFRB EXT2 FCGR1BP MIX23 PTP4A3 COLEC12 NR4A1 PIP4K2C
ADAM8 PSMC2 PPP1R9B RANBP1 AARSD1 NPM1 ACADSB RPS15A PDCD6IP COPS6 CCDC85B C5AR1 BIN1 PPP6C PSMG4 TPRG1L SH3BGRL3 CIAO2A MFRP LAMP1 MAP2K7 GSTM2 ASNSD1 BCL6 VLDLR
GHDC SLC39A13 PTGES3L-AARSD1 TRAF6 RGS19 CLPX KBTBD2 VAMP5 CERK COX7A2P2 CCNC TMEM109 ADIPOR1 PCNP ATP5PO CHMP3 VPS26B PLCB3 CHCHD2 GPANK1 MRPS31 ELL2 BCO2 CRIP2 DDX50
CSF2RB CD99 PLPP5 ETFB AIMP1 ING4 PEX6 KLF10 FAM50A ITGB5 DMAC2L UBL4A HSP90B1 CNN2 S100A13 SPP1 UCHL3 UBE2J2 ZNF653 ANP32A COX7A2 ZNF428 CIB1 RACK1 MRPS5
MRPS11 NQO2 MRPS35 HMBS MTDH MRPS27 FCGR1A YRDC PFDN4 MRRF RAMP2 PDCD1 MGLL SNAP23 URGCP CLEC11A NHERF1 ZCRB1 MRPL1 DAP DLD HMOX2 XRCC1 DUSP11 ABHD17A
XAB2 TSPAN4 LYPLA1 POLR2G AP3S1 CTSC PRDX5 VPS4A PGK1 NDUFS7 SPTLC1 BTBD6 RAI14 NPM3 THAP11 DDIT4 TXNDC15 TMEM181 UNC13D SRA1 DPCD LPGAT1 HSPB6 ACBD3 KCNK12
LDHA MFAP5 BCAP29 ADSS1 EIF2S3B PMF1-BGLAP GRPEL1 RPL10A RNF214 DDT NDUFB11 PLEKHG5 ARF4 THEMIS2 MPV17 PGAP2 REXO2 SNX3 MANSC1 HS6ST1 ADPGK TBL1X LAMTOR2 IMPDH2 TAF5L
BTD RNF5 PBXIP1 HBQ1 DHRSX SLC25A1 OGFR TBC1D20 CRY2 CHST10 CMKLR1 LRPAP1 RAB1B DNAJB1 GRK2 GATD3 RPS6KB2 PCSK1N NR2C2AP EIF3G PTCD3 CCND3 PPP2R1A UBE2S PYGO2
FAU ZNF593 NPLOC4 PCMT1 CCDC127 SRSF9 COPZ2 MAZ C1QBP KCTD10 TMBIM4 COQ4 AP1S1 TNFSF12 TOMM20 ARL8A CDKN1A SERTAD1 SNX24 RARRES2 NCOA4 IGF2 RALY SERPINE2 PCOLCE
PNRC2 EXOSC6 IRAK4 CHCHD4 BGN BCL2L2 RNF19B STRAP TEAD3 RPP21 CAST ABHD11 NFKBIZ CLN3 NUDT14 APIP NMRAL1 HSD17B10 VDAC2 OXA1L BUD31 SLC25A4 LZIC IMPA2 BORCS8
GOLGA1 RAD23A PYM1 RPL32 NDUFS3 STIP1 PGM1 RCN3 SHKBP1 TMEM65 ALAS1 NUDT15 MYL6 NUP62 MAP1LC3B INTS10 PUM3 CST6 IFITM1 SLC2A14 PDCD10 ALDH1A1 UNC50 FKBP8 ESS2
GCAT CHKB

Study: PMC9157503
